microRNA set: RP11-96K19.2
Species: Homo sapiens
Database: miEAA, NPInter precursor

microRNAs (5):
hsa-mir-148a hsa-mir-148b hsa-mir-150 hsa-mir-421 hsa-mir-451a
